Organism: Homo sapiens
Source: DSigDB
Evidence: kinase inhibitor profiling, Roche panel

Targets (6):
- PRKACA (protein kinase cAMP-activated catalytic subunit alpha): Ki 10.0 nM
- DYRK1A (dual specificity tyrosine phosphorylation regulated kinase 1A): Ki 3.98107 nM
- GSK3B (glycogen synthase kinase 3 beta): Ki 12.5893 nM
- ROCK2 (Rho associated coiled-coil containing protein kinase 2): Ki 10.0 nM
- AKT1 (AKT serine/threonine kinase 1): Ki 12.5893 nM
- RPS6KB1 (ribosomal protein S6 kinase B1): Ki 6.30957 nM

Compound: Kinome_1896
